Organism: Rattus norvegicus
Source: Gene Ontology annotations
Aspect: biological process
Evidence codes: IDA direct assay; IMP mutant phenotype

Genes annotated directly (4):
- Creb1 (cAMP responsive element binding protein 1): involved in, IMP PMID:16641242
- Trpv1 (transient receptor potential cation channel, subfamily V, member 1): involved in, IDA PMID:18294619
- Cacna1d (calcium voltage-gated channel subunit alpha1 D): involved in, IDA PMID:7760845
- Cacna1c (calcium voltage-gated channel subunit alpha1 C): involved in, IMP PMID:18562674

Further genes annotated to more specific terms (13):
Tspo, Alox12, P2rx7, Oga, Myoc, Adcy10, Dcn, Mllt11, Trpm4, Kdr, Ank3, Rangrf, Parp1

GO term: positive regulation of membrane depolarization
Any process that activates or increases the frequency, rate or extent of membrane depolarization.
Identifier: GO:1904181
Synonyms: up regulation of membrane depolarization; up-regulation of membrane depolarization; upregulation of membrane depolarization
Parent terms: is a regulation of membrane depolarization; is a positive regulation of biological process
Regulates: positively regulates membrane depolarization
Child terms with annotated genes: positive regulation of mitochondrial depolarization (10); positive regulation of membrane depolarization during cardiac muscle cell action potential (2); positive regulation of regulation of vascular associated smooth muscle cell membrane depolarization (1)
